adenyl-nucleotide exchange factor activity (GO:0000774)
Mus musculus, miEAA, GO Annotations indirect mature

microRNAs (2):
mmu-miR-324-3p, mmu-miR-7b-5p
